Disease: pulmonary venoocclusive disease 2
Species: Xenopus tropicalis
Database: Alliance of Genome Resources disease annotations
Description: A pulmonary venoocclusive disease that has material basis in homozygous or compound heterozygous mutation in the EIF2AK4 gene on chromosome 15q15 and that is characterized histologically by widespread fibrous intimal proliferation of septal veins and preseptal venules, and is frequently associated with pulmonary capillary dilatation and proliferation.
Identifier: DOID:0081269
Synonyms: EIF2AK4-RELATED CONDITION; EIF2AK4-RELATED DISORDERS; Familial Pulmonary Capillary Hemangiomatosis; Pulmonary Venoocclusive Disease 2, Autosomal Recessive; PVOD2
Parent terms: is a autosomal recessive disease; is a capillary hemangioma; is a pulmonary venoocclusive disease; is a Lung Neoplasms
Evidence codes: IEA electronic annotation

Associated genes (1):
- eif2ak4 (eukaryotic translation initiation factor 2 alpha kinase 4): implicated via orthology, IEA based on EIF2AK4 (Hsa)
